# Triacetone triperoxide

Organism: Homo sapiens
Source: DSigDB
Evidence: text mining of abstracts

Genes named with it (3):
- SLC25A16 (solute carrier family 25 member 16): PMID 20072884, 22409425, 24145298, 22182771, 21438724
- TNNT1 (troponin T1, slow skeletal type): PMID 20349542, 22119674, 22235760, 23432018, 20532268, 23419970
- RDX (radixin): PMID 20349542, 22119674, 23068772, 23432018, 20532268, 22967626
